Organism: Mus musculus
Source: Mouse Genome Informatics, Mammalian Phenotype annotations of single-gene genotypes

Genes whose perturbation gives this phenotype (3):
- Morc2a (microrchidia 2A): Morc2a<em1(IMPC)Wtsi>/Morc2a<em1(IMPC)Wtsi>
- Sh3pxd2a (SH3 and PX domains 2A): Sh3pxd2a<tm1b(EUCOMM)Wtsi>/Sh3pxd2a<tm1b(EUCOMM)Wtsi>
- Chtop (chromatin target of PRMT1): Chtop<tm1a(EUCOMM)Wtsi>/Chtop<tm1a(EUCOMM)Wtsi>

Phenotype: abnormal olfactory bulb position
anomaly in the location or orientation of the olfactory bulb
Identifier: MP:0013931
Parent terms: is a abnormal olfactory bulb morphology
